Organism: Rattus norvegicus
Source: miEAA, KEGG mature

microRNAs (80):
rno-let-7a-5p, rno-let-7d-5p, rno-let-7e-5p, rno-let-7i-5p, rno-miR-1-3p, rno-miR-106b-5p, rno-miR-107-3p, rno-miR-124-3p, rno-miR-125a-5p, rno-miR-129-5p, rno-miR-132-3p, rno-miR-133a-3p, rno-miR-133a-5p, rno-miR-141-3p, rno-miR-144-3p, rno-miR-145-5p, rno-miR-146a-5p, rno-miR-150-5p, rno-miR-155-5p, rno-miR-15b-5p, rno-miR-16-5p, rno-miR-17-5p, rno-miR-181a-5p, rno-miR-181d-3p, rno-miR-182,
rno-miR-18a-5p, rno-miR-193b-3p, rno-miR-199a-5p, rno-miR-19b-3p, rno-miR-200a-3p, rno-miR-203a-3p, rno-miR-206-3p, rno-miR-208b-3p, rno-miR-21-3p, rno-miR-21-5p, rno-miR-212-3p, rno-miR-214-3p, rno-miR-216a-5p, rno-miR-221-3p, rno-miR-222-3p, rno-miR-24-3p, rno-miR-26a-5p, rno-miR-26b-5p, rno-miR-27a-3p, rno-miR-27a-5p, rno-miR-27b-3p, rno-miR-290, rno-miR-292-5p, rno-miR-29a-3p, rno-miR-29b-1-5p,
rno-miR-29b-3p, rno-miR-30a-5p, rno-miR-30b-5p, rno-miR-30c-1-3p, rno-miR-30c-5p, rno-miR-30e-5p, rno-miR-320-3p, rno-miR-322-5p, rno-miR-331-3p, rno-miR-338-3p, rno-miR-34a-3p, rno-miR-34a-5p, rno-miR-350, rno-miR-351-3p, rno-miR-351-5p, rno-miR-363-3p, rno-miR-378a-3p, rno-miR-384-5p, rno-miR-433-3p, rno-miR-494-3p, rno-miR-499-5p, rno-miR-652-3p, rno-miR-664-3p, rno-miR-7a-5p, rno-miR-7b,
rno-miR-93-5p, rno-miR-96-5p, rno-miR-98-5p, rno-miR-99a-5p, rno-miR-9a-5p

microRNA set: Pathways in cancer
